# alpha-1,3-mannosylglycoprotein 4-beta-N-acetylglucosaminyltransferase activity

Organism: Canis lupus familiaris
Source: Gene Ontology annotations
Aspect: molecular function
Evidence codes: IEA electronic annotation

Catalysis of the reaction: UDP-N-acetyl-D-glucosamine + (N-acetyl-beta-D-glucosaminyl-1,2)-alpha-D-mannosyl-1,3-(beta-N-acetyl-D-glucosaminyl-1,2-alpha-D-mannosyl-1,6)-beta-D-mannosyl-R = UDP + N-acetyl-beta-D-glucosaminyl-1,4-(N-acetyl-D-glucosaminyl-1,2)-alpha-D-mannosyl-1,3-(beta-N-acetyl-D-glucosaminyl-1,2-alpha-D-mannosyl-1,6)-beta-D-mannosyl-R.

Genes annotated directly (2):
- MGAT4A (alpha-1,3-mannosyl-glycoprotein 4-beta-N-acetylglucosaminyltransferase A): enables, IEA
- MGAT4B (alpha-1,3-mannosyl-glycoprotein 4-beta-N-acetylglucosaminyltransferase B): enables, IEA

Identifier: GO:0008454
Synonyms: alpha-1,3-mannosylglycoprotein beta-1,4-N-acetylglucosaminyltransferase activity
Parent terms: is a acetylglucosaminyltransferase activity; is a catalytic activity, acting on a glycoprotein
